# amino acid transmembrane transporter activity

Organism: Saccharomyces cerevisiae S288C
Source: Gene Ontology annotations
Aspect: molecular function
Evidence codes: IBA biological aspect of ancestor; IDA direct assay; IEA electronic annotation; IMP mutant phenotype; ISA sequence alignment

Enables the transfer of amino acids from one side of a membrane to the other. Amino acids are organic molecules that contain an amino group and a carboxyl group.

Genes annotated directly (9):
- AGP1 (amino acid transporter AGP1): enables, IDA PMID:10654085; IBA; IEA
- AGP3 (amino acid permease AGP3): enables, IDA PMID:10654085; IMP PMID:14697254; IBA
- TAT1 (amino acid transporter TAT1): enables, IDA PMID:10654085; IBA; IEA
- BAP3 (amino acid transporter BAP3): enables, IDA PMID:10654085; IBA; IEA
- AVT7 (Avt7p): enables, ISA PMID:11274162
- GNP1 (glutamine permease GNP1): enables, IDA PMID:10654085; IBA; IEA
- GAP1 (amino acid permease GAP1): enables, IMP PMID:6759873; IBA; IEA
- BAP2 (branched-chain amino acid permease BAP2): enables, IDA PMID:10654085; IBA; IEA
- TAT2 (aromatic amino acid transmembrane transporter TAT2): enables, IBA; IEA

Genes annotated directly: enables, IBA (10):
ALP1, SSY1, SAM3, LYP1, PUT4, HIP1, MMP1, DIP5, CAN1, AGP2

Further genes annotated to more specific terms (31):
YMC1, UGA4, ORT1, FSF1, ODC2, MUP3, AQR1, VBA2, AVT3, VBA1, AVT6, AGC1, YCT1, YPQ1, QDR3, ILT1, ATG22, YPQ2, AVT4, MUP1, RTC2, VBA3, AVT1, AVT2, YMC2,
ERS1, QDR2, AVT5, HEM25, VBA4, ODC1

Identifier: GO:0015171
Synonyms: amino acid permease activity
Parent terms: is a transmembrane transporter activity
Child terms with annotated genes: amino acid:monoatomic cation symporter activity (1); acidic amino acid transmembrane transporter activity (6); basic amino acid transmembrane transporter activity (16); neutral L-amino acid transmembrane transporter activity (15); L-amino acid transmembrane transporter activity (32); gamma-aminobutyric acid transmembrane transporter activity (1); methionine transmembrane transporter activity (2)
